Organism: Homo sapiens
Source: Human Protein Atlas

Genes (12):
AXL, CEACAM5, CEACAM6, DNAJC27, ECT2, FAM3C, KIF20B, PRC1, RUFY3, SALL4, URI1, XBP1

Gene class: Oncogene
